Disease: resistance to thyroid hormone due to a mutation in thyroid hormone receptor beta
Species: Homo sapiens
Database: GenCC gene-disease validity submissions
Identifier: MONDO:0034217

Genes (1):
- THRB (thyroid hormone receptor beta): supportive (autosomal recessive, Orphanet) PMID:30976996
